Organism: Homo sapiens
Source: DGIdb

Targets (5):
- CYP1A2 (cytochrome P450 family 1 subfamily A member 2): DTC
- CYP2C19 (cytochrome P450 family 2 subfamily C member 19): DTC
- CYP2C9 (cytochrome P450 family 2 subfamily C member 9): DTC
- HIF1A (hypoxia inducible factor 1 subunit alpha): DTC
- HSD17B10 (hydroxysteroid 17-beta dehydrogenase 10): DTC

Compound: L-655240
